# hereditary spastic paraplegia 42

Organism: Caenorhabditis elegans
Source: Alliance of Genome Resources disease annotations
Evidence codes: IEA electronic annotation

A hereditary spastic paraplegia that has material basis in mutation in the SLC33A1 gene on chromosome 3q25.31.

Associated genes (1):
- T26C5.3 (Acetyl-coenzyme A transporter 1): implicated via orthology, IEA based on SLC33A1 (Hsa)

Identifier: DOID:0110794
Synonyms: autosomal dominant spastic paraplegia 42; autosomal dominant spastic paraplegia type 42; SPG42
Parent terms: is a autosomal dominant disease; is a hereditary spastic paraplegia
